DisGeNET Gene-Disease Associations
Organism: Homo sapiens
Source: Harmonizome
Gene-disease associations sourced from curated repositories, GWAS catalogues, animal models and the scientific literature

Tubulocystic Renal Cell Carcinoma: ABL1
Diffuse Idiopathic Pulmonary Neuroendocrine Cell Hyperplasia: NKX2-1, SMUG1, SST
Acute Lyme Disease: CD14, HLA-DRB1, MMP9, RBM45
Allergic Disorder: IL13, IL15, IL5
Hepatic Schistosomiasis: HMGB1, IL13
Conjunctival Intraepithelial Neoplasia: PDXP
Critical Lower Limb Ischemia: APLN, OPRM1, VEGFA
Hip Dislocation, Congenital: COL1A1, COL5A1, COL6A2, DYNC1H1, GDF5, HOXB9
Microtia, Hearing Impairment, And Cleft Palate: HOXA2
Vasculogenic Erectile Dysfunction: ACE, ARG2, GNB3, MTHFR, NOS3, PDE5A
Congenital Hypoplasia Of Part Of Brain: TUBB2B, ZIC1
Manifest Vertical Squint: CHN1
Scleroderma-Like Secondary Cutaneous Sclerosis: CCN2
Masticatory Muscles, Hypertrophy Of: TPM3
Infected Ascites: CCL2
Aase Syndrome: RPS19, RPS24
Familial Cold Autoinflammatory Syndrome: MME, NLRC4, NLRP12, NLRP3, PLCG2
Subcoronal Hypospadias: MAMLD1, MSH3
Bacterial Sinusitis: RNASE3, SFTPD
Silent Thyroiditis: TSHR
Bilateral Multicystic Dysplastic Kidneys: HNF1B
Proximal Femoral Metaphyseal Abnormality: COL10A1
  An anomaly of the metaphysis of the proximal femur (close to the hip). (Human Phenotype Ontology, HP_0006431)
Serous Otitis Media: CFTR, IL17A, IL23A
Essential Thrombocytopenia: GADD45B, JAK2, JUN
Familial Extrahepatic Biliary Atresia: HAMP
Congenital Hypertrophy: DIS3L2, NSD1
Presentey Anomaly: EPX
Carcinosarcoma Of Lung: EGFR
Dyschromatosis Universalis Hereditaria 3: ABCB6
Transient Myeloproliferative Disorder Of Down Syndrome: CDK9, GATA1
